protein deglycation
Mus musculus, Gene Ontology annotations

The removal of a sugar or dicarbonyl from a glycated protein.

Identifier: GO:0036525
Parent terms: is a protein repair; is a protein modification process
Child terms with annotated genes: peptidyl-lysine deglycation (2)
Aspect: biological process
Evidence codes: IBA biological aspect of ancestor; IMP mutant phenotype; ISO sequence orthology

Genes annotated directly (2):
- Fn3k (fructosamine 3 kinase): involved in, IMP PMID:16819943; IMP PMID:31398338; IBA; ISO
- Fn3krp (fructosamine 3 kinase related protein): involved in, IBA
